microRNA set: RIPOR2
Species: Homo sapiens
Database: miEAA, miRTarBase mature

microRNAs (20):
- hsa-miR-1224-3p
- hsa-miR-124-3p
- hsa-miR-1260a
- hsa-miR-1260b
- hsa-miR-1285-3p
- hsa-miR-3187-5p
- hsa-miR-374a-5p
- hsa-miR-378g
- hsa-miR-4314
- hsa-miR-4437
- hsa-miR-4486
- hsa-miR-4674
- hsa-miR-5189-5p
- hsa-miR-532-3p
- hsa-miR-612
- hsa-miR-6749-3p
- hsa-miR-6778-3p
- hsa-miR-6819-3p
- hsa-miR-6860
- hsa-miR-6877-3p
